mitochondrial respiratory chain complex I (GO:0005747)
Caenorhabditis elegans, WormEnrichr library Coexpression Predicted GO Cellular Component 2018

Set type: genes predicted for the term from their co-expression with genes already linked to it

Genes (195):
acaa-2, acox-1.4, act-5, adk-1, aldo-1, alkb-1, alp-1, amt-4, anmt-2, asb-2, asg-1, asg-2, atn-1, atp-5, bckd-1B, best-14, C11D2.7, C14B9.10, C16A3.5, C45E5.1, cox-15, cox-6A, cpr-5, cpr-8, cpz-2,
cri-3, csq-1, ctsa-3.1, cyc-1, cyc-2.1, cyn-1, cyn-3, cytb-5.1, daf-22, daf-31, dap-3, dhs-3, dpy-5, ech-5, ech-7, eif-3.H, elo-1, elo-2, elo-6, etfa-1, etfb-1, exc-15, F08F8.7, F32H5.1, F40A3.3,
F54A3.5, F54D5.7, F56F10.1, F58F12.1, gas-1, gcst-1, gldc-1, got-1.2, gpd-2, gsnl-1, gta-1, haf-4, haf-9, har-1, hpo-18, hpo-8, ife-1, K02D10.1, kat-1, kdp-1, lhgd-1, lon-3, lpd-5, mai-2, mev-1,
moma-1, mpc-1, mpc-2, mppa-1, mrpl-11, mrpl-19, mrpl-2, mrpl-21, mrpl-22, mrpl-23, mrpl-32, mrpl-37, mrpl-38, mrpl-41, mrpl-46, mrpl-47, mrpl-49, mrps-11, mrps-12, mrps-14, mrps-17, mrps-18B, mrps-2, mrps-21, mrps-22,
mrps-25, mtss-1, ndab-1, ndab-2, ndua-12, ndua-2, ndua-5, ndua-7, ndua-8, ndub-3, ndub-5, ndub-8, nduf-5, nduf-6, nduf-7, nduf-9, ndus-8, nduv-2, nep-22, nlt-1, nuo-1, nuo-2, nuo-4, nuo-6, oxa-1,
pcp-3, pcp-4, pdhb-1, pgk-1, pho-1, psme-3, R07E3.1, R07E4.3, R102.4, R119.3, rol-6, romo-1, rpl-10L, rpl-14, rpl-19, rpl-22, rpl-23, rpl-23A.1, rpl-26, rpl-27, rpl-27A, rpl-28, rpl-29, rpl-30, rpl-31,
rpl-32, rpl-34, rpl-35, rpl-36A, rps-10, rps-11, rps-14, rps-15, rps-15A, rps-16, rps-18, rps-19, rps-20, rps-23, rps-5, rps-7, rps-9, sdhd-1, sir-2.2, sod-2, sqt-1, srf-3, T02G5.7, T02H6.11, T27E9.2,
taco-1, tag-10, tba-4, timm-17B.1, timm-23, tin-10, tomm-20, tpi-1, ubq-2, ucr-11, vha-1, vha-16, vha-4, vha-6, wah-1, Y39B6A.34, Y39G8B.1, Y48G10A.1, Y54E5A.5, zip-3
